Organism: Homo sapiens
Source: Enrichr library ARCHS4 Tissues
Set type: genes most highly and specifically expressed in a cell line or tissue across uniformly processed public RNA-seq samples
Resource: http://amp.pharm.mssm.edu/archs4

Genes (2315):
RAG2, TRMT61A, ARL9, HIGD1AP11, CCND1, H3-7, GPR135, KLHL25, GPSM1, FAT4, PRR16, TLE1P1, NPY4R2, FBXW8, NNMT, SGCE, TRIM32, NKAPL, ARHGAP23, FAM20C, ADAMTSL4, MRPL2P1, ADAMTS7, ZNF285BP, ADH1A,
ZEB1, DOK5, PIP5K1C, ZFAND6P1, PDGFD, SLC35B3, FNDC1, MC1R, MTHFD2P7, ZNF137P, AOX3P, VSTM5, BNC2, CHAC1, UBE2D3P3, CYBRD1, MOXD1, FAM90A11, TMEM187, SLC66A1LP, FBXO10, HES7, FHL2, HNRNPA3P1, HMGB3P7,
TECTB, IRAG1, JDP2, CLIC3, POGLUT3, PAPPA, MAMDC2, PKD1, SYNC, PCDHGB9P, NAB2, APBB2, HNRNPA3P16, COL8A2, MYH8, UBE2FP1, UBE2Q2P10, IQSEC2, S100A2, SHANK1, CCIN, NYNRIN, OAF, TXNRD3, CCT8L1P,
JAM3, INHBE, BGN, PPP1R26P1, FAM86B2, CCL26, SLC31A1P1, DEFB109D, CTAGE10P, SLC6A15, PTDSS2, EID3, H1-12P, VDR, TBX3, HEG1, SNX25, PCDHB10, PLOD2, HNRNPH1P2, SSX6P, PHLDA3, RAP1BP1, HOXC5, NLGN2,
RAB6C, TICRR, KLF14, SPSB2, SPRY2, POLR1E, SNAP23P1, PNMA8B, RUNX1, ZNF79, S100A1, HOXC11, CALU, ALG1L9P, MAPK7, KIF7, GNB3, TICAM2, NEK6, DNLZ, ZIC1, PRMT1P1, LCN1, COL3A1, KRTAP1-1,
HAUS6P3, EIF3EP1, PCDHGB7, HTRA1, SLC13A3, SNAPC4, SIX4, GAPDHP51, INAFM1, FBXL22, TBX2, PNPLA7, KATNBL1P3, TMEM237, LRRC59, KRT18P4, GIP, SNX25P1, BDKRB1, OR1H1P, GADD45B, RAP1AP, PCDHA7, CENPB, PDE1C,
TMEM256-PLSCR3, HRNR, CTNNAL1, HOXC9, TENM2, RPL23AP50, RTL8B, FBXO47, P2RX2, DBIL5P, SERPINF1, DAB2IP, GPC6, AMER1, OR55B1P, GPX8, FBN2, VAT1L, ANKFN1, ZDHHC9, RTL3, TRIP10, RGMB, NCR3LG1, RIC1,
MFAP5, RAB3IL1, TEKT4, NPR2, PAICSP1, ZMYND19, PKDREJ, TREX2, ANGPTL1, ALG1L7P, EMP1, OPLAH, PTGES, LRRC66, ATP6V1G3, ASAP2, C1QL3, HSF2BP, TRIB3, GDF5, SPMAP2L, GYPE, UAP1, GLIS3, FGF16,
CBS, PLEK2, CLEC11A, ATOH8, SSTR1, ZNF282, NKAIN1P1, ANTXR1, AFAP1L1, P4HA2, DIP2C, RRAD, NTF3, BACE2, DENND2B, INKA1, MEIS3P2, FAM86HP, RCOR2, POM121L1P, TIGD2, SLC35E1P1, COX6CP16, CGB7, CCL27,
EVA1B, PCDHB18P, MME, NIBAN2, H4C9, MAMLD1, PLBD2, PITX2, USH2A, SNTB2, GGN, ZDHHC8, PDE4A, HOXB9, ARHGEF10, CMTM1, TP53I3, PI4K2B, TMEM150A, MTMR9LP, MRC2, ZFP69B, JCAD, RPL7P21, NXPH4,
MAP1A, PLXNB1, AK5, ITPR3, FSIP1, FSCN2, VEGFC, COL7A1, ADGRF3, FAM228A, ZNF575, INHCAP, CACNA2D1, KRT18P34, OR2S1P, SLC22A13, TMEM81, MSH4, ZNF608, GFPT2, ABCA8, NPM1P49, RGS20, LDHAP7, CTNNA1P1,
SIAE, CDKN2A, MICOS10-NBL1, A4GNT, C11orf16, TIPE3, LMCD1, NRG1, DYNLT4, CYS1, SLC16A11, EVC2, TGFB1I1, KCNJ12, HOXA7, CCL11, ZBTB12BP, SPATA9, GSC, ZNF703, PHB1P21, ELOVL3, ZBTB6, METTL27, PFN1P11,
ANGPTL4, MXRA7, DZIP1L, GSTT2B, JPH2, ENDOG, ATP10A, ELK3, NAT14, ULBP2, IGSF10, MMP3, FZD1, B3GALT6, FAM43A, WIZ, PHGDH, RAP2CP1, SRPX2, USP43, GRIN2D, SLC12A4, PEAR1, RIPOR1, CTIF,
FBXO30, SPEG, ETV5, TECRP2, P3H4, KCTD9P2, ZNF311, HOXB8, SETP1, BCL9L, PXT1, KLF16, SLC38A5, RPLP0P11, BICC1, MKX, KLF15, LRRC17, DMGDH, PPIC, CNOT6LP1, IRX1, EPHB3, EFEMP2, PCDHB14,
DPY19L2P5, LIMS2, CXCL12, EHD2, VEPH1, GPR150, IFNA20P, KCNIP3, ZSWIM2, LUM, SYNPO2, NDNF, ALX3, IFT140, YJEFN3, DSE, MUC1, CCDC78, KCNH1, MROH2A, ZDHHC5, CUEDC1, ARHGAP42, ACP4, C9,
EIF4A1P10, ERFE, UBE2FP3, ZNF865, CHD3, PRKAR1AP1, FLG, MTCO2P16, UBE2Q2P6, ENO1P4, SHOX2, HTR2A, FGFRL1, RTL9, BTBD18, CYP26B1, SIM1, PPP2R2DP1, ABI3BP, MAFIP, LAMA3, KRT8P10, HSPD1P11, SLC10A5, MAPK8IP3,
FHOD3, SLC4A11, TAOK2, FN1, PKDCC, TWIST2, ARMCX2, SGCD, KCNJ8, SPA17P1, TNC, SNX7, SH2D4B, FBXL9P, MYO1E, CMKLR2, NUTF2P2, SYNE3, VAX2, PSKH1, FADS2, MEGF8, HSD3BP5, PCNPP3, RPL19P14,
EGFR, DEXI, HOXB7, ACTRT3, ZNF668, PACSIN3, LRRC71, PAPPA2, SOBP, DNASE1L2, GOLM2P1, ITGB3, PCDHGA2, SUMO2P17, ACTN4P1, AKR1E2, MNMIP1, C1GALT1C1L, UBE2CP2, OR1J2, PTPRK, CITED2, NEO1, BBC3, HS3ST3A1,
EIF4BP7, PDE4DIPP1, AP1S1, PEX6, PTPN13, H2BC12L, PTPRU, BDKRB2, SGCG, PRICKLE2, RXFP4, SLC35C1, RHOD, MYH2, AGRN, ALDH1A3, GDF6, DPY19L2P3, ZNF628, CDK14, ANGPT1, YY2, RPSAP31, ANKRD50, PALM2AKAP2,
RPS4XP10, SNX18, MRPL9P1, CCN4, LRRN4CL, IMP3P2, THRA, ZDHHC1, LIPJ, SNX18P1Y, HAS3, LOXL2, ZNF436, BCL2L12P1, CMAHP, NPY4R, SNAI2, STC2, NUTM2A, CBR3, RPL23AP81, SCAF1, IGFBP6, AK8, NFIL3,
TLX2, OR7E100P, PFN1P3, SESN2, KRT34, FLRT1, GEM, OR10Y1P, ULBP1, GDF15, LNP1, TMEM201, HEPH, SLC35A2, LAGE3P1, NUDT18, RASL11A, FAM86JP, GREM1, RAG1, NEURL4, STK16, SBSN, MFGE8, TCEA1P3,
PHOX2A, MBLAC1, SLC1A1, DBN1, QRICH2, MMP1, ANKRD52, RNF32, PDGFRA, GASK1B, LCAT, ITGA11, HOMER3, LRRC37A17P, NETO1, ASAP3, HS6ST1P1, DPY19L1, SENP3-EIF4A1, PCBP3, TGFB3, RARB, CRLF1, CICP3, TEAD2,
LRRC46, TAGLN, SLIT3, MAPK11, ETV2, KCNG2, BAIAP2L2, KCNMA1, RAI14, PLXNA1, CSPG4P11, PSG3, ARMC12, ENPEP, STK39, KRT8P46, FAM171A2, PLAC9, SLC25A52, CTHRC1, HOXA2, ADM, DIO2, TIGD5, OR1Q1,
LVRN, HCG9P5, ADGRA2, MMP11, NRSN2, ELOA3BP, FIBCD1, ARSJ, ADCY6, SLC38A4, RPS6KA4, ISLR, CDC42EP3P1, CXCL5, HNRNPLP2, RSPH6A, PLPP3, TATDN2P2, MANSC4, CALD1, WNK4, RPS6KA2, SPOCD1, PTX3, RPS7P6,
BCL2L2, ANKRD33B, MTND1P8, WNT9A, AMPH, RARRES1, CAV2, RHOC, CALR3, SHISA4, PDIA3P1, CTBP2P7, EFCAB9, PIK3CA, FBLN2, ZBED8, FOXN3P1, TEX2, SEMA6C, FRMD5, MST1, ZNF491, PTPN21, KITLG, KIRREL1,
OR7E12P, ARHGAP42P2, SLC9A5, ATP8B1, HOXD9, THUMPD3P1, CCDC89, INHBB, ZNF618, GPR3, C1QTNF1, RNASE10, TENM3, LAYN, CFAP184, TRL-AAG2-3, CLTCL1, PAMR1, RNF224, PLA2G12AP1, NEXN, B3GAT3P1, ZBTB22, SYDE1, CRABP2,
FANK1, PRX, HOXD4, ST3GAL3, REP15, COL6A1, PLA2G5, ATE1OSP, LRRC15, CCDC8, GPR39, CACYBPP3, ZNF41, CCL2, MARCKSL1P1, BOC, RPSAP41, EVI5L, PCDHGA5, ABCA4, FGF7, TARDBPP1, UNC93B3, GLIS1, IL17RC,
UBE2SP1, DNMBP, AXL, HOXD3, OR13E1P, GSTM5, SH3PXD2A, SLC4A2, FBXW11P1, ACTA2, NFKBIL1, RPS2P32, ROS1, MCTS2, TYRO3P, S100A3, PABPC5, ZNF300P1, KANK2, PABPC4L, NAGLU, TLN2, CDKN1A, SH3BP4, HTR1B,
NPR1, SLC25A14P1, SERINC2, JRKL, CPLANE2, DLX1, TMEM117, ZNF768, VPS37D, EVC, ESRRAP1, GOLGA8VP, RTL1, DDR2, ENG, PDGFRB, TNS1, GPS2P2, HDAC7, LMO7, GRK6P1, FTH1P20, GBE1, MAP2K5, AHNAK2,
YPEL4, PRKCE, RFNG, HMGB3P22, KLC2, DYRK3, TMEM198, AJUBA, ERGIC1, DAB2, ISOC2, SAMTOR, RPL23AP67, PROS2P, LDHD, PHF13, OTUB2, GNRH1, TAS2R14, DCN, CICP14, SLC2A4RG, LOX, COL13A1, ATP8B2,
MICALL2, FSTL3, VN1R83P, HOXA10, TNXB, CRIM1, NBEAP3, OLFML2B, CPXM1, CCT4P1, BBOF1, BEND6, GGTLC4P, PTHLH, CCL7, FRMD6, FMOD, F10, SERPINH1, SLC43A1, LAMB2, IFNWP19, WASHC2FP, IKBIP, RECK,
DPT, FNDC4, SLC39A7, ATP11C, CASKIN2, CETN4P, SEPTIN14P12, CICP5, C1S, OVCH2, AKAP17BP, PSCA, CSPG4P5, GNG12, A4GALT, SEMA3C, CTU2, RIN1, KIAA1549L, OPN1SW, SCAND3, ANKRD13B, INCENP, TRIO, OR7E7P,
GPR153, FGF5, ADAMTS10, ST6GALNAC4, DVL1, PDE1A, ARHGAP6, HNRNPH1P1, AMIGO2, DDTP1, ECM1, PRKG1, RASSF9, CYP19A1, PLCB3, RPL23AP49, PRSS53, COL15A1, FAT1, FGF14, RHOBTB2, AMMECR1, BOK, MMP27, PCDHGA3,
FAM86FP, UFSP1, KRT8P18, TCAF1P1, MYL3, ALPK2, MYLK, SMTN, KIF26B, AKR1C2, TMEM200B, ARHGEF33, CNTNAP1, CLXN, PDPK2P, PLSCR4, SAP30, LHFPL6, PDIA5, DNM1P51, BHMT2, HIGD2B, RPL17P51, THBS2, OGN,
HSPB6, TBCEL, CLDN11, DUX4L26, MACROD1, PIP5K1P1, B3GNT9, RGS4, DLG4, TSKU, B3GLCT, SNX33, RPS7P12, SERPINH1P1, SLC10A6, RAB11FIP5, C1GALT1P1, COL6A2, SLC1A5, DUSP5P1, PROCR, ZNF598, INHA, ADH1B, MYEOV,
CPSF4L, CEP170B, PAPSS2, ZNF784, SDAD1P1, ANO7, SMIM43, PIGZ, FZD8, SPATA18, CCKAR, CYCSP10, CHAD, ADAMTSL1, COL1A2, PLIN4, PTGER1, MARCHF4, HAS1, CTSK, ASB1, NPM1P43, BEND3P3, CARM1, CDC42EP2,
VSTM2L, MMP8, VDAC1P3, PCDHGA7, FTH1P7, CCDC190, HSPE1P22, TP53I11, CACNB1, IGBP1P3, LEP, CGREF1, RASL11B, STK32B, STEAP1B, KRT8P29, FAM186B, SIX5, ADCY9, CHTF8P1, HOXA5, OR7E128P, MEIS3P1, SPON2, CDC42EP5,
STARD13, RUSC2, SLITRK1, MT1M, CSPG4P10, IFNWP2, CIMAP1A, HIC1, FAM167B, ADGRB2, THAP8, TGFBI, CTAGE7P, ENKD1, LBX2, MED28P7, MYO1D, CPED1, B4GALT7, CH25H, EPAS1, POPDC3, BBS10, NXPH3, HOXB5,
FOXD4L1, TMPPE, TEAD3, PYROXD2, ZNF446, TEX29, PCDHB6, ASIP, SLC34A3, TAF7L, HOXD1, PRDM8, PELI3, SAMD14, BLID, KRT19P4, NPHP4, ANKRD53, FAM171A1, SBF1P1, COL5A3, MYO1H, CHPF, CNTF, TRPC1,
RFX8, POM121L6P, ANKRD61, SPSB1, CDH13, CLEC3B, ITGBL1, NUS1P1, TIMM8AP1, CXCL6, EMILIN1, HTR7P1, PTCHD3P1, ADRA2C, STON1, YWHABP1, TRAM2, KRT8P40, USP35, KCTD15, STEAP1, THBS1, TRPC4, KCND2, B3GALT2,
HNRNPMP1, RASSF8, RAB43P1, KIF24, KIAA1614, KDELR3, BMPER, IFT70A, NFIX, SPATA22, PC, GPR17, OSMR, GGACT, FKBPL, SPATA24, OSR2, MELTF, RPS2P46, SPAG4, RANBP3L, CDX1, XXYLT1, PTPN14, UNC119B,
FAM180A, DPP4, SEC16B, TBX1, HSPA12A, TRABD2B, PHLDB2, MEF2D, TUBB8P6, FOXO3B, H3C14, ATN1, TP53TG3C, KCTD9, AEBP1, NHLRC4, PPP1R2P6, SH3BGR, CDKN2B, PRRX2, TOX2, PHLDA2, APOD, DAPK3, HPS6,
LTBP2, FST, TTC7A, EFEMP1, PXDC1, PCOLCE, HSPB1P1, WDR82P2, XG, PCDHGC3, NPAS2, SCUBE3, RBPMS, HS6ST1, FMO1, SMCO3, AGTR1, POU3F3, AKR7A2P1, NACC1, ACTG1P22, RRBP1, CHST14, DNAJA1P5, TMEM47,
BAG2, CDK15, MASP1, ASPN, SLC30A1, NUTM2B, TPBG, GPER1, EVA1A, ISCA2P1, BNC1, RPL29P19, THY1, CBX3P2, MMP14, SLC22A14, ZBTB45, PCDHGC4, ZBTB12, LRFN3, MAMSTR, LURAP1L, POM121L9P, GPR179, TTLL11,
MFAP2, FMNL2, RHOBTB3, PRKD1, PFDN6, ADCY3, SLC49A3, DDIT4, FILIP1L, MEMO1P1, ZNRF2P1, CCDC85A, MATN4, SLC16A13, ZSCAN12P1, IL1R1, LRP11, FKBP7, LRP5, TENM4, TBX15, NCOR1P1, PKD1P1, COMP, ENTPD7,
SELENOM, ITGA5, SYPL2, CNTN3, DMPK, OXTR, MAML2, HPD, MPZ, ZBED6, FNDC8, EIF5AP3, PID1, PEX12, ZNF319, ISCA1P4, H2BP1, PPIEL, PABPC1P4, COL5A1, EHBP1L1, FBLN5, STXBP6, MT1A, MOGS,
CPS1, FAM90A20, AKT1S1, COX7A1, NFATC4, MFAP4, AGGF1P3, PRSS12, RHBDF1, PPM1AP1, NECAB3, COL10A1, RPL7P46, RNF112, CCNP, PTPN2P2, PHETA2, EGFLAM, TLK1P1, RAB41, GLRB, CREB3L1, INHBA, ZSCAN20, SLC1A7,
MYOZ2, TSPAN4, BMP1, C1R, ARID3C, PI16, RPS4XP16, TMEM129, COL8A1, NGF, ITPRIP, SNX18P26, NOP9, HMCN1, MCCD1, ACVRL1, OLFML1, RNF151, CACNA1C, WFDC10B, ZNF275, AFAP1, STAC, KRABD1, HASPIN,
LRRIQ3, DIPK1A, AHCYP7, ZNF106, SLC41A1, CNOT3, COPZ2, FRMPD4, METTL21C, LATS2, HSPB7, SUGCT, ACTL10, EMX2, PENK, TNFRSF10D, EXTL1, LOXL4, H4C10P, GNAI2P1, CD99L2, DNAI3, CDH11, NRN1, RHBDL1,
MAPRE1P1, TGFBR3L, CORO2B, PIEZO1, IRS1, CYCSP52, ABCA9, FOXC1, DKK2, SSC5D, HOXA6, CERCAM, TPM2, NR1D1, RNF25, PCBP2P1, DOHH, NRBP2, FOXD4L4, BTBD10P1, POLH, TMEM158, PALLD, PLEKHO2, TMEM253,
DSCC1, PLPP7, DMRT2, TRHDE, SNX8, KLHL29, TUBG1P, NCAM2, ACKR4, COL14A1, PCDHB7, ZNF444P1, IL36R, CYP11A1, CPNE7, TSSK6, EIF1P4, PTPRG, CRAT, MTHFD1L, MBLAC2, PITX3, PODNL1, CCDC54, ARSI,
TWSG1, ATXN7L3, ULBP3, H2BC11, VGLL3, FKBP9P1, DRP2, RHEBP1, SAA1, RSPO1, TMEM214, H2BC18, PCDHGA9, CICP20, RPL7P57, ATF5, PARVA, ANKRD2, H2BP2, SNX32, SPATA31F1, TMED7-TICAM2, HOXD8, CEP295NL, KRT89P,
KCNG1, ITGB5, ADAMTSL5, SIX1, ADAMTS14, EFS, TAF15, GPAM, ADAMTS5, ADAMTS1, LRRC73, SNX21, TPST1, HTRA3, IFNA1, SUSD2, SENP3, P3H3, ZFYVE9, TSHZ3, H2BC17, UBE2HP1, APLN, TLCD3A, TMED6,
SLC45A1, MGAT4B, CCDC87, NUTF2P7, H2AC13, RAB28P5, APCDD1L, HLX, GALNT15, LAMC1, HNRNPCP10, TSPAN9, CYTH3, COL18A1, EFNB1, FBXL7, H3P4, TEK, CUL7, SVEP1, FOXD1, IMPDH1P6, LZTR1, FAM106DP, ADRA1B,
KRT8P33, LSM14B, RNF39, RPL15P4, CDC42P1, CBX3P4, CTF2P, SHC1, PKD2, C6, CAVIN3, SP7, DNM1P47, OR5E1P, ATP6V1E2, SMO, GALNT5, TMEFF2, SPRN, FCRLB, AVEN, PAX3, COXFA4L2, TENT5B, KCTD17,
GTF2IP5, TMEM185B, HSF4, PTH1R, SLFNL1, SEPTIN8, HNRNPH1P3, UBTD2, CICP9, SNX18P25, GJA3, POLR2CP1, SLC9A1, RANP8, TSPAN17, MAB21L1, CATSPERT, KLHL11, TGM4, SLC25A43, TNFAIP6, TRMT10A, PLXND1, JADE3, FGF6,
ARFGAP1, PLAU, GFRA1, PTP4A1P2, SERPIND1, PDCD1LG2, PLAC1, DOK4, PRSS30P, FGD1, CT62, SLC7A1, PTPDC1, HOXB6, GATA6, CD248, TEAD1, GXYLT2, PLXNB3, TOB2P1, ACVR1, ZIC4, ACSBG2, IFITM5, RASIP1,
MAFK, CYP27B1, PLEKHN1, H3P38, MAP1LC3A, PCOLCE2, FAM20A, NID1, PFN4, KLHL22, CRYAB, SLC26A10P, AMOTL2, FAM114A1, TMEM54, NDST1, SORCS2, GAS6, PLPP1, PANX1, CMYA5, TMEM171, HAGHL, ZMYND12, TBC1D2B,
OR6L1P, INPPL1, PKP3, ZNF833P, TMEFF1, YAP1P1, THSD4, CEBPB, HIVEP3, HOXA1, LMF1, RAB40AL, ZNF324B, PARP4P1, FSCN1P1, KAZALD1, HSD17B1P1, BCORL1, TRIM26BP, ANO4, RPS15AP36, DOLK, PPBPP2, ASIC1, TNFRSF11B,
IFT70B, H2BC16P, PCDHGB4, KRT8P47, PCDHGB2, SNX18P13, NT5C1B, ADAMTS2, FGF1, INSRR, COL11A1, HOXC8, SLC7A5, PTGDR2, ALG10, CCNO, RPL22L1, OR7E13P, ITGB1BP2, PPARG, TAS2R19, SLFN11, ZBTB47, SERPINE2, CEMIP,
PGAM1P2, SRRM5, PARD3, KCNK15, HOXA4, FBXO32, IL13RA2, CCDC71, CSF1, TESK1, KRR1P1, FJX1, MARVELD1, NPY2R, STS, BCAR3, ADAMTS15, CCN2, PAX9, PCGF2, CORO6, SCARA3, PTK7, SEMA7A, DPF3,
PRAF2, WASF3, ANGPTL5, UBTD1, TANC1, SNX19P2, FAP, CAV1, ELOVL2, P4HA3, KRT18P62, ZNF629, ANGPTL2, CD109, TMEM240, MSC, HOXC10, BDNF, CLIC4P1, NT5DC2, LAMA4, TPM4, VIT, IL11, LARP6,
BCAR1, NLRX1, TSNAXIP1, IER5L, PCDHGB1, COL16A1, ARHGAP24, GNG11, IDUA, PPL, FZD6, SYNGAP1, GSTA7P, RAB7B, RTEL1, IFFO1, TEX22, MYH15, CCDC80, ZNF205, ELFN1, VEZF1P1, ZCCHC24, COL21A1, POGLUT2,
FLNC, PRDM6, CRYBA1, AHRR, ANXA2P1, PABPC1P10, KRT14, ANKRD34A, IL11RA, KCNK2, PCDH18, ERICH2, INTS5, FKBP9, INSYN2B, SOD3, PPP1R12C, ITPKC, CHSY3, ISM1, NHLRC1, SPOCK1, DACT1, MYL9, SEC24A,
SNX6P1, SH3PXD2B, SPRED2, LMNB2, DDX6P1, TK2, HOXA13, KDM4D, PCDHGA4, IQCJ-SCHIP1, SRC, CALHM2, KLF7P1, LTBP1, SH3D19, TRPA1, GALNT10, TUSC3, UST, PRG4, HRCT1, SFRP1, COL1A1, SH3RF3, BMS1P10,
CYP2A7, IFNE, RAB11FIP3, CDR2, PSORS1C1, TMEM119, ABLIM3, LOXL3, TM6SF2, EPS8, FAM217A, FLNA, BYSL, SPEF1, KRT18P43, GSDME, PEX11G, MT1E, SNAI1, RTEL1-TNFRSF6B, CCDC102A, ANXA10, TMPOP2, SLC6A9, ACOX2,
OR10AB1P, ACER2, SASH1, EDA2R, GABRE, TRIL, FGF2, ZSCAN23, GALNT2, ITIH3, SEC14L1P1, CFB, PCDHGA11, CNOT12, OR10V2P, ROR1, SNX18P12, TLCD1, CCDC140, NLRP10, ARHGAP39, LAMA2, RPL21P133, MYO1B, PRRX1,
SLC25A39P1, PTX4, NPM3, ZNF560, TTLL13, SUPT16HP1, FBLN1, CTF1, LZTS2, ERF, OR7E36P, FOXD4L5, TSKS, PCSK9, BDH2P1, LENEP, SIX2, BMPR1AP1, PRR25, PRICKLE1, KRABD3, TGFBR2, SBNO2, GPR156, TNS2,
HOXC6, CSPG4, MMP17, HSFX1, PCBP4, ZKSCAN8P1, IGFBP3, TNFSF12, SMIM10, CICP8, BAHCC1, SLC2A10, COL4A4, SGMS2, RPL36AP6, ROM1, E2F7, SIRT4, WNT5B, ETV4, MMP19, DDX11L2, RPS2P55, PTPRM, INO80B-WBP1,
SLC35B2, ME2P1, GARIN1A, ENDOU, GALNT12, ADM2, TMEM204, LPAR1, MT1L, NOC2LP1, TMEM233, GCNT1, LOXL1, RAI1, EBF1, PAPOLB, CDKN2C, XPNPEP2, KCNS3, TMEM100, DUSP8P2, S100A13, SBF1, MEIS3, MTND5P33,
SEC14L2, LRRC43, FAM86EP, PFN1P8, HAND2, HSPA8P15, MPRIPP1, ENPP7P4, SMG8, IKZF2, HAPLN1, YAP1, CLIC4, SRPX, ZHX3, FBN1, IRX2, FAM162B, PRR15, GDNF, DUSP8P1, FOXD4, NPAS1, WBP1L, GAS1,
ABTB2, PIAS3, SNTA1, POLR2MP1, WDR81, PRR12, NT5E, GAPDHS, MINAR1, SCARF2, COL5A2, RASA3, ANKRD35, IMPDH1P11, GPR176, NRBF2P5, TIMP3, UBE2Q2P9, ADH6, MAP2K4P1, TCEA1P4, COX6CP1, MEOX2, SULF1, SHBG,
ECM2, CLIP3, VSIG8, NSFP1, CBLN3, TNFRSF12A, MSX1, H1-9P, GJC2, TBC1D19, WNT2, CA12, KCTD16, SPRY4, FKBP10, RCN1, ANGPTL7, PPP1R18, SH2D4A, MATN3, CDR2L, QSOX1, BRI3P1, NPR3, RCN1P2,
IRX5, S100A16, SLC35G6, FBXL19, TSLIG3A, TP53TG3D, PCDHGB3, CYP2T1P, DNAJB4, NFIC, GPX1P1, KRT18P37, PCK2, XPOTP1, LRFN4, MYOF, PTPRQ, ST3GAL4, PYCR1, H3C15, CIDEC, ALG1L6P, PLAT, DCAF8L2, KRTAP2-3,
CLCF1, EYA2, TMX2P1, PDLIM7, GJA1, DNAH10, PRR7, ZNF469, ESPNL, ANG, KRTAP1-5, PSG5, LRRC8E, PDLIM4, THBS3, HSPA8P4, CILP, TIMP4, SLC17A9, AXIN2, HS2ST1, KRT8P24, DIAPH3, MXRA5Y, SEMA3F,
PFN1P10, COX8C, NRP1, FERMT1, GPR151, KCNS2, FDXR, PMP22, HSD3B7, TUBA3D, PKMP4, OSBPL5, PPP1R3G, PROB1, FERMT2, ARHGAP10, CYSRT1, ANKS6, PEX5, METRNL, LDB2, MMP21, THSD1, ELOA3P, CCN5,
BMS1P22, CCHCR1, MFRP, OR6L2P, GLI3, CEL, LRP1, ADAMTS12, MTCO1P28, ANPEP, CLIC4P3, UCN2, NAGS, ADAM9, PTGFR, TFPI2, HOXB3, GMCL2, RPS8P6, MN1, XYLT1, RRAS2, ALX1, BRPF3, DUSP14,
CCDC136, EIF4A1P2, CBARP, SHC1P1, ZNF572, SEPTIN10P1, PFN1P6, USP53, RRAS, PLAC8L1, MTATP6P19, SFRP4, NCLN, OCRL, RPL7AP38, ERRFI1, SOCS5, ALPL, PSORS1C2, HOXA11, TMEM200A, CCDC121, RPEP4, RPS3AP2, LIMS4,
MXRA5, TCFL5, SP3P, CHRDL1, COL4A2, PSG4, NTN3, MOCOS, IRX3, ZKSCAN4, ARHGAP29, MYH1, CLUHP6, EPB41L2, FOSL1, ABL1, ITGA10, RPL7P14, MAST2, DKK1, TCF21, SETP6, PCDHGC5, TSSK5P, ABCA6,
SLC26A1, LRIG3, MMP2, FBXO39, GLIS2, CCDC183, CLMP, RYKP1, SP9, FAM3C2P, EHD3, HNRNPCP7, CPZ, NID2, EBF2, ABHD4, FIBIN, TUBB4BP2, UBE2SP2, GMNC, IPO8P1, KRT18P33, CICP16, DAZAP2P1, HIRA,
OMD, CDC42EP1, GPX7, TIGD6, PLPP4, KRT8P14, FOXF2, LDLRAD2, CCDC71L, RUMY1, DPH3P1, SSR4P1, NUTM2D, CLCA2, HLA-K, MAP3K6, AOC2, AADACL4, FZD4, SSPN, ZNF653, SORBS3, FMO2, SSH3, KRT8P5,
SNAPC2, SLC39A13, OGFOD1P1, MTX1LP, GPC1, CAVIN1, B4GALT2, SRGAP2D, NUCKS1P1, IGFBP4, MTATP6P16, MYH13, ENDOD1, HGF, GJD3, CYGB, UNC5B, FAM156A, FSTL1, WDR38, CMTM4, RPSAP70, RAB23, MB21D2, DUXAP8,
SDC1, DSEL, HECTD2, IQCH, EPS8L2, RIPPLY1, PRDX3P4, RCC2P4, MYH4, VEGFD, CHST3, RTKN, KLHL17, PTBP1P, TMEM59L, SPARC, DUXAP9, MARCHF10, CHPF2, ZFHX4, TBX18, RASD1, PPP1R3C, C1QTNF5, CALML6,
COP1P1, EBF3, PCDHB8, RPSAP32, MYOCD, RAB40A, WNT16, TXNDC5, ADAM21, VN1R80P, HOXA3, SERP2, CDV3P1, CYP2F2P, ACKR3, C1QTNF7, NUCLEOLINP2, CCDC74B, SOCS5P4, MPP3, TSSK4, GUCY1A2, CTSZ, POSTN, CDH24,
ENTR1P2, TRPV4, ALDH1L2, PJVK, DNAAF19, CBX3P5, FIZ1, OLFML3, HSPB8, RPSAP23, AK3P5, IL20RB, SETD7, ATP2A1, AMH, CILP2, SMG1P7, HTR2B, RCN3, POPDC1, IL19, FSCN1, ENO4, ANO3, PMPCAP1,
VASN, FGFR1, BEND3P1, LMO7DN, WWP1P1, PYGB, DIRAS1, ADGRL4, HOXB2, TBX5, DHFRP1, C2CD2, SNED1, DKK3, SMG6, LMOD1, MRGPRF, ARHGEF25, RARG, SPESP1, ARHGAP20, SERPINB7, SHC3, PLEKHA4, TWIST1,
CYP2U1, EPYC, TRIP6, ZP1, MEDAG, ZNF503, SCN9A, PRSS23, GOLGA2P2Y, ROR2, FRMD7, TGM1, YKT6, MXRA8, SLC39A14, MTCL1, OSR1, ANKDD1B, PLOD1, CYP1B1, SCN8A, RHOQP1, ZNF512B, PAICSP2, FZD2,
ASS1, ZSWIM5P2, ZNF646, RTN4RL2, ZNRF2P2, PLXNB2, HNRNPA3P9, CDC20P1, DIRC1, RETSAT, MID2, POFUT2, RHOBTB1, CCDC192, FOXC2, EXT2, BTF3L4P3, COL6A3, HCN2, PTGIS, ADAM12, SPATA25, NBL1, IL6, NEK7,
HAS2, TP53TG3, RHBDF1P1, SH3GL1P2, EIF4BP6, FOXF1, CCDC74A, SPHK1, MMP23B, PCDHGB5, TRBV5-8, MGARP, AZIN2, BMP6, PKP4P1, ADAMTS7P3, WBP1LP2, PRPH2, WNT5A, LIMA1, KCTD9P5, SLIT2, NR2F2, HHIPL1, AOX1,
LAMB1, ADAMTS6, MYO1C, GLI2, METRN, H3-4, GLT8D2, SERPINE1, CFH, ADAM33, TUBB4BP7, DCDC2B, MTSS2, QRFP, NTN1, PODN, ELF4, HOXB4, OXCT2, TMPRSS9, KLHL10, HSPG2, PXDN, SUFU, ZNF219,
GNL1, PDZRN3, TAS2R31, SAXO1, YWHAQP7, HNRNPA1P49, RAET1G, ITPKA, ARHGEF19, CBX8, FOXL2, OR2S2, SLC2A12, RGL1, PSAT1, NKX3-2, GLI1, CABLES1, HOXC4, COL12A1, SH3BP5L, FZD7, LDHAP3, GTF2H4, ZNF771,
PTPRD, CCN1, RPSAP52, KRT7, HSPB2, ARHGEF17, ANKRD1, EN1, TBC1D16, FOXL1, GP1BA, LRRC32, TIMP2, ADRA1D, CAPSL, OXCT2P1, CLUHP10, UBE2Q2P16, PFN1P2, IGIP, TEAD4, CYCSP24, ATP6V1B1, SMARCD2, PCDHGA12,
SMAD6, BBS12, MDGA1, CCDC116, FAM53A, ZNF497, GPAT2, ACTBL2, PDE7B, OR1J4, PARP3, CDH4, HOXA9, PTGS1, ARL4D

Gene set: STROMAL CELL
